HCC2429
Homo sapiens, Enrichr library DepMap CRISPR GeneDependency CellLines 2023

Set type: genes whose CRISPR knockout reduces the fitness of a cancer cell line
Resource: https://depmap.org/

Genes (458):
SNRNP48, NSMCE2, GNAQ, XRCC2, TADA1, TRMT10C, H1-2, SETDB1, EARS2, TAF6L, BET1, NUDT17, DDA1, ENDOG, CEP97, POU5F1, CAND1, ZFR, ARF6, PTCD1, PERP, DOT1L, NSMCE4A, CCNL2, COX18,
RAB13, UQCRQ, CS, TRMT61A, PSMG1, NGLY1, TPRKB, MPRIP, SETD1B, TTYH2, POLG, VPS29, MIOS, MEN1, MRPS28, H4C7, PRDM10, PABIR1, SLC39A6, NARS2, KLF16, HNRNPA3, CYP27B1, RNF40, SUPT20H,
KAT2A, ZNF468, KEAP1, DICER1, SLC25A5, UBE3D, H4C4, PRKRIP1, CBLL1, TBR1, WDR48, TEF, RAB10, RRAGA, DHX29, IL12RB2, SCAF1, POLR2M, EXT2, IRS4, CEP85, NOA1, ATP5MC2, SSBP3, POT1,
UBIAD1, VKORC1L1, WDR59, CLPS, FOXO3, BRD7, COG2, SSH2, FARS2, MED7, BSCL2, PTMS, DUXA, MRPL2, ITGAV, SSBP1, MACIR, DMRTC2, RTRAF, ISCA1, COG5, MANF, RANBP3, MED24, METTL17,
PUS1, CAMSAP2, LTN1, NUP58, TCF7, MRPL51, VPS52, DDX28, TRIM17, MRPS26, LRRC8E, CEPT1, EEFSEC, SYNCRIP, ACSL3, NPEPPS, SP3, FIS1, TADA3, UNC50, ZNRD2, DAZAP1, ARL4D, KRAS, ITGB5,
GNG5, TAFAZZIN, NCKAP1, CHCHD3, COG6, MATR3, COASY, COX6C, GOLGA6D, CMC1, ATXN10, STN1, GATB, POLR3D, AJM1, CEACAM6, MZF1, AASDHPPT, MRE11, RGP1, RFC1, HOXC13, VPS36, MRPS9, TEDC2,
TEDC1, PRPF39, STAT5A, OTUD5, ATXN2L, SLC2A1, SP8, SIRT1, MRPS7, OGFR, MT2A, MRPL58, PTAR1, CAMLG, IQSEC1, LIG1, NDUFC1, RHPN1, MTF2, ZFX, STAG1, CSTF2, SCNM1, KDM5C, CXCL2,
PUM1, MXRA7, MRPL19, MIMS1, PROCR, GFM1, CNBP, H1-4, PRORP, YTHDF2, ATP1B3, AP3B1, TRPM4, METTL1, ATXN7L3, EIF3L, HSD17B10, EDC4, OR4N2, MDM2, MMGT1, NMNAT1, TRUB2, MRPS27, TM2D1,
ZC3H3, ZRANB2, SRSF9, NFE2L3, TOX4, C9orf78, MSL1, H2BC26, POLG2, KAT7, QRSL1, TADA2B, SMARCA4, COX11, SLC39A10, GPATCH1, SPAG5, NIPBL, MRPL9, RUNX2, HUS1, DROSHA, EP300, COX5B, TWNK,
ARHGAP11A, MED19, SAMD4B, KMT5B, ACTR5, STUB1, HOXD13, ATP7A, RHPN2, TAF3, GOLT1B, MICOS10, HLF, YEATS2, PRDX2, UQCC2, NDUFS1, SPTAN1, MRPS15, MRPL54, YJEFN3, TWF1, LACTB, MRPL12, SVBP,
ATF7IP, ARPC2, COMT, CDC25A, BRMS1, SNAI2, MRPL14, TAF13, ZNF143, GPR132, MLLT10, LSM12, PDCD6IP, SMARCD2, TMX2, BMI1, CSH2, PIGL, EMC1, PIM3, MYBL2, TXNRD1, OR4K1, NDE1, DRG1,
SPINT1, SOX2, NDUFA2, RCOR1, CHTOP, ATP5MG, MCTS1, COG7, MRPS35, ASCL5, PHIP, LARP1, ADSS2, PIK3CA, MRPS25, MIX23, PDCD5, CCDC12, RBM15, EED, EIF5AL1, METTL5, ZC3H13, NAA30, NONO,
SUGP2, MRPS6, ZNF425, RPE65, ZFC3H1, AHCYL1, DRAP1, ADRM1, THRSP, SEPHS2, ZBTB18, WDTC1, UBE2T, TAF4, NOTO, USE1, ERAL1, TAF5L, DHX30, ATP5PF, EGLN2, KLF5, SETD2, MS4A15, DPY19L2,
YPEL3, ZNHIT1, CARM1, DIDO1, MRPS31, TSEN34, VPS53, MRPL17, PPA2, LARS2, NEU2, THRAP3, ANKRD17, IER3, BRCA2, SV2A, NUTM2A, CARS2, TEN1, TRMT6, MED10, RBM12, NME6, EXT1, TBC1D28,
PSTK, UNC45A, UBR5, CLK2, HARS2, GABPB2, AARS2, CENPP, NUTM1, PYURF, LENG8, H3-4, MRPL48, MRPL28, HMBS, SLC25A26, VTI1B, L3HYPDH, ATRX, RARS2, LIN28B, RICTOR, NEUROG3, FAAP20, EIF4A2,
RANBP1, NDUFAF4, BTAF1, JMJD6, NKX2-1, REV3L, WARS2, INPP5E, CIRSR, MRPL24, TOMM70, ARHGEF5, OR52W1, ANXA8L1, YWHAG, MRPL46, TADA2A, NDUFA6, KDM2B, GLRX5, NDUFS2, POM121, NGRN, COIL, DNAJC19,
LST1, CDIN1, SUZ12, TSC22D2, MRPL1, PPIH, RAB6A, CYB5B, TTLL1, HNRNPD, NDUFB4, SGPP1, SPIC, FBLIM1, SNAP29, VPS35L, TAS2R46, KRTAP10-9, RABAC1, RING1, CASC3, NSD3, CD2BP2, BRD2, ARID2,
SLC44A3, ELOA, PDCL, UQCRB, NFATC2IP, CIT, MRPL44, MCMBP, USP18, TUBE1, LRP5, ZNF658, EXOC4, PARS2, HNRNPA1, ATP5MC1, DAXX, TSFM, ATP23, EPOP, ENSA, OR7G2, MFSD1, ADAT3, TEKT2,
PHC1, MRPS18B, SMARCD1, PCED1B, ZNF217, TEFM, MRPS30, H2AC8
